Organism: Arabidopsis thaliana
Source: Gene Ontology annotations
Aspect: molecular function
Evidence codes: IBA biological aspect of ancestor; IDA direct assay; IEA electronic annotation; IGI genetic interaction; IMP mutant phenotype

Genes annotated directly (7):
- NUDX15 (nudix hydrolase homolog 15): enables, IDA PMID:23221701; IEA
- NUDT11 (nudix hydrolase homolog 11): enables, IDA PMID:23221701; IEA
- NUDT22 (nudix hydrolase homolog 22): enables, IEA
- NUDX26 (nudix hydrolase homolog 26): enables, IDA PMID:23221701; IBA
- RSH1 (RELA/SPOT homolog 1): enables, IGI with RSH3, RSH2, CRSH PMID:26908759; IMP PMID:26908759; IBA
- NUDX27 (nudix hydrolase homolog 27): enables, IBA
- NUDX25 (nudix hydrolase homolog 25): enables, IDA PMID:23221701; IBA

GO term: guanosine-3',5'-bis(diphosphate) 3'-diphosphatase activity
Catalysis of the reaction: guanosine 3',5'-bis(diphosphate) + H2O = diphosphate + GDP + H+.
Identifier: GO:0008893
Synonyms: guanosine-3',5'-bis(diphosphate) 3'-diphosphohydrolase activity; guanosine-3',5'-bis(diphosphate) 3'-pyrophosphohydrolase activity
Parent terms: is a diphosphoric monoester hydrolase activity
